3-hydroxyacyl-CoA dehydrogenase activity (GO:0003857)
Homo sapiens, miEAA, GO Annotations indirect mature

microRNAs (67):
hsa-let-7b-5p, hsa-miR-1-3p, hsa-miR-1226-3p, hsa-miR-1229-3p, hsa-miR-124-3p, hsa-miR-1271-3p, hsa-miR-1291, hsa-miR-130a-3p, hsa-miR-130b-3p, hsa-miR-142-3p, hsa-miR-151a-3p, hsa-miR-192-5p, hsa-miR-193b-3p, hsa-miR-196b-5p, hsa-miR-19a-3p, hsa-miR-19b-3p, hsa-miR-215-5p, hsa-miR-26b-5p, hsa-miR-301a-3p, hsa-miR-301b-3p, hsa-miR-302a-3p, hsa-miR-302b-3p, hsa-miR-302c-3p, hsa-miR-302d-3p, hsa-miR-302e,
hsa-miR-3116, hsa-miR-3154, hsa-miR-320a-3p, hsa-miR-324-5p, hsa-miR-328-3p, hsa-miR-33a-5p, hsa-miR-34a-5p, hsa-miR-3666, hsa-miR-372-3p, hsa-miR-373-3p, hsa-miR-421, hsa-miR-4252, hsa-miR-4295, hsa-miR-4493, hsa-miR-454-3p, hsa-miR-4708-3p, hsa-miR-4717-5p, hsa-miR-4720-3p, hsa-miR-4753-5p, hsa-miR-484, hsa-miR-519a-3p, hsa-miR-519b-3p, hsa-miR-519c-3p, hsa-miR-520a-3p, hsa-miR-520b-3p,
hsa-miR-520c-3p, hsa-miR-520d-3p, hsa-miR-520e-3p, hsa-miR-550a-3-5p, hsa-miR-550a-5p, hsa-miR-550b-2-5p, hsa-miR-615-3p, hsa-miR-633, hsa-miR-661, hsa-miR-6775-3p, hsa-miR-6807-5p, hsa-miR-6851-3p, hsa-miR-6889-3p, hsa-miR-877-3p, hsa-miR-877-5p, hsa-miR-92a-3p, hsa-miR-99a-5p
